# GO0009058 biosynthetic process

Organism: Mus musculus
Source: miEAA, miRWalk GO mature

microRNAs (14):
- mmu-miR-340-5p
- mmu-let-7b-5p
- mmu-miR-541-5p
- mmu-miR-136-5p
- mmu-miR-30e-5p
- mmu-miR-122-5p
- mmu-miR-149-5p
- mmu-miR-9-5p
- mmu-miR-24-3p
- mmu-miR-34b-5p
- mmu-miR-15a-5p
- mmu-miR-26a-5p
- mmu-miR-190a-5p
- mmu-miR-362-5p
